# Retrosplenial area, ventral part

Organism: Mus musculus
Source: Enrichr library Allen Brain Atlas
Set type: genes expressed above or below the brain average in a brain structure
Resource: http://www.brain-map.org/

Up-regulated or higher (301):
Ccl17, C6ORF118, Gtf3a, Ppy, Helt, Nsl1, Tbc1d30, Dnase1, Or52b2, Dpy19l2, Col4a5, Adh4, Hemgn, Slc6a19, Gpx1, Gpr161, Tceanc, Inhbe, Dhx35, Neurl2, Fermt2, Itga5, Minpp1, Gpat3, Zbtb16,
Smarca4, Cnga1, Tex11, Pigc, Cdk15, C11ORF65, Oplah, Cdc37l1, C11ORF88, Crls1, Tinag, Acmsd, Otc, Slc11a1, Prap1, Kcng2, Nmu, Asb1, Pi15, Serpinb12, Taf12, Sult6b1, Mafk, Ppil1, LOC100129924,
Rhcg, Arap1, Nudt17, Fshr, Serpini2, Zfp551, Scnn1a, Nfix, Zpbp, Tmem44, Shbg, Alox12b, Snai3, OR2T8, Krt32, Ppwd1, Slc13a3, Itga1, Pjvk, Rhoc, Prss37, Plekhh2, Cacna2d4, Wdhd1, Dmrtb1,
Pcsk1, Pask, Spo11, Ambn, Spn, Or6s1, Colec10, Pim3, Slc41a2, Dcstamp, Igbp1, Cdh1, Dkk3, Tmem200a, Ptpn14, Ppid, Acrv1, Fmn1, Fyb2, Arhgap29, LOC101928761, Sim1, Myo1e, Mybl1, Adam2,
Krtap15-1, Pm20d2, Gdpd4, Tmem39a, Wnt10a, Kcnq5, C17ORF75, Thada, Npm3, Scgb1a1, Pcdha6, FAM205A, Hpdl, C4ORF36, Or10c1, Mtus2, Ccdc18, Gjb3, Or2ag1, Tes, Cdkl4, Kremen2, Tekt5, Arrdc5, Ndst3,
Meox2, Irgc, Btn2a2, Col6a6, Zic5, Cd48, Rgs13, Zfp593, Rs1, Ppig, Zfp341, Padi2, Hs6st3, Gramd2a, Slf1, Zfp647, C1ORF52, Tmem236, Plac8l1, Casq1, C14ORF93, Slc14a2, Cldn16, Pold4, Ccl25,
Slc28a1, GZMH, Mmgt1, Septin1, Klrd1, Tnfrsf11a, Rab33a, Fgf23, Ddb2, Hnf1a, Ppp1r27, Aknad1, Clec5a, Rnf144a, Osbpl1a, Tshz2, Zyg11a, Cd36, Dkkl1, Znrf4, Mei4, Farp1, Cort, Vsig10l, Kcne3,
Gdpd3, Pcdh9, CYP2C8, Opn1mw, Cbfa2t3, Slc10a1, Zbtb7a, Gzma, ZNF91, ZNF175, Lefty2, Tox, Fanci, Myl2, Ccr2, Ankrd29, Atp9b, Serpinb2, Pygm, Ccdc158, Fignl1, Abcb4, Lcn6, Cxcl14, Trp53i13,
Ptprh, Mall, Prpf40b, Gipc2, Tktl2, Hsd11b1, Pkd2l2, Lrrk1, Or9a2, Adgrf4, Bcl11a, Klhl31, Or6n1, Lamc2, Il20ra, Ttk, Noto, Spopl, Atad2, Alkbh7, Dclre1c, Gc, CXORF65, Or4n5, Gucy2f,
Fam3b, Birc3, Cenpk, Npnt, Cyb5r4, Traf3ip2, Mex3c, Ttll10, OR7C1, Myo1h, Aqp2, Pcdha1, Naf1, Ino80d, LOC102723903, Pigl, Sox14, Pcdhga6, Rdm1, Alx3, Cox18, Kbtbd12, C12ORF29, Icam1, Abcd2,
Cib3, Pi4k2b, Plpp7, Wdr25, Agrp, Ddo, Fancc, Gpr33, Rfx6, Zfp467, Anxa1, Btc, Jag1, Mst1r, ZNF616, Hscb, Erg, Satb1, Cd84, Epor, Pde6c, Angpt4, Ctla4, Odam, Gp1bb,
Zbtb7b, Ints12, C17ORF53, Il7, Slc34a2, Ahctf1, Mia2, Zfp64, Spag6, Rbpms, Zfpm2, Cd3g, Atoh8, Cldn2, Ascl2, Trpm6, C20ORF173, Nat8, Phf7, Alas2, Wbp2nl, Or1d2, Cxcl2, Lims2, Or52h1,
C10ORF82

Down-regulated or lower (300):
Abraxas2, Acads, Acsf3, Acyp2, Adgrg2, Agfg2, Akap8, Aktip, Alg2, Alms1, Ampd2, Amy2b, Ap1m1, Ap3s1, Hap1, Apoc2, Apoe, Apom, Arhgap22, Arhgap24, Arhgap36, Arid1a, Arl10, Arpc2, Ascc2,
Asl, B3gnt8, Bag2, Bahcc1, Bambi, Bbox1, Bcap31, Bcl7c, Bfar, Bid, Bphl, C11ORF53, C14ORF37, C16ORF92, C17ORF70, C18ORF21, C19ORF47, C1ql4, C3ORF38, Cachd1, Cacng5, Calb2, Camk2d, Capn7, Capza1,
Card9, Caskin1, Cbx5, Ccdc85a, Ccna2, Ccrl2, Cd4, Cd5, Cd8b1, Cdc34, Cdh22, Cdo1, Cep170, Chrnb2, Clcn5, Cmtm3, Cnnm3, Cntfr, Col11a1, Crb2, Crem, Crot, Csk, Ctnnbip1, Cyp51,
Dad1, Dbi, Dhcr7, Dhrs7, Dhx34, Dicer1, Dlk1, Dll1, Dnajb4, Dpf2, Dut, Ece2, Ecel1, Enah, Entpd6, Epha8, Epn3, Eps15l1, Erh, Fam120b, FAM127C, Fam162a, Fam199x, Fbrs, Fbxl4,
Fbxo10, Fem1c, Fetub, Fgl2, Fhl1, Foxd3, Frmd4a, Gabrg1, Gabrq, Galnt11, Gfi1b, Glo1, Gmip, Gmps, Gng11, Gpc1, Gpc3, Gphn, Gpld1, Gpr101, Gpx5, Grb10, Greb1, Gtf2h2, Gtf2ird1,
Ngb, Guca1b, Haus8, Hpcal1, Hsd17b13, Hspa13, Htr1b, Id4, Il17rb, Ilkap, Ing4, Islr2, Itih5, Jkamp, Kcnk13, Kctd9, Khk, KIAA0895, Kif26b, Kifc1, Kin, Klhl1, Klhl5, L2hgdh, Lcmt1,
Ldhd, Lgals8, LGALS9B, Lig1, Lime1, Limk2, Lpin1, Lrriq1, Lrrn4cl, Lrsam1, Magel2, Map2k3, Mcee, Megf11, Mesd, Metap1d, Mgarp, Mmp15, Mpnd, Mrps12, Mrps5, MS4A6A, N4bp2, Nab1, Ncam1,
Negr1, Nfkbie, Nherf2, Nmur1, Nrsn2, Nsfl1c, Nsun5, Nxph4, Oaz2, Osgin1, P4ha2, Pak2, Pbx3, Pcdh17, Pcsk1n, Pctp, Pdcd11, Pdgfa, Peg10, Pglyrp2, Phkb, Phospho2, Plaat3, Pnpla6, Poc5,
Ppcs, Prkcsh, Prmt1, Prmt2, Ptgr2, Radil, Ranbp10, Rbm19, Rbms3, Rcbtb2, Rec8, Ret, Rfk, Rgs10, Rimkla, Rin2, Rnpc3, Rpl18a, Rpl35a, Rpn2, Rps12, Rps13, Rps19, Rps6kl1, Rrp36,
Rsrc1, S100b, S100pbp, Sack1h, Samd4, Samhd1, Scg2, Septin14, Sf3a1, Sfrp2, Spp1, Sh3bp5l, Slc12a7, Slc29a1, Slc38a10, Slc41a3, Slc44a2, Slc45a3, Slc4a4, Slc6a11, Slc9a6, Slc9a7, Smarcd3, Snrnp27, Snx20,
Sos2, Spag1, Sparc, Srbd1, Stn1, Syt4, Tbc1d4, Tead2, Tek, Tfb1m, Th, Thoc3, Tmem120b, Tmem163, Tmem218, Tmem9, Tmem91, Tmie, Tnfrsf12a, Lcp1, Tpp1, Tppp3, Trappc2l, Trh, Trim24,
Trim25, Tulp4, Tyms, Ublcp1, UGT1A3, Usp48, Utp6, Vars2, Vat1, Vcp, Vkorc1l1, Wdr18, Wdr6, Wnt4, Zcchc12, Zdhhc20, Zfand5, Zfp202, Zfp423, Zfp598, Zfp654, Zfp750, Zmat5, Zmpste24, ZNF773
